Hs 695T
Homo sapiens, Enrichr library DepMap CRISPR GeneDependency CellLines 2023

Set type: genes whose CRISPR knockout reduces the fitness of a cancer cell line
Resource: https://depmap.org/

Genes (697):
AARD, ABHD11, ABHD15, ABHD3, ACHE, ACTL7A, ADAM11, ADGRE2, ADRB2, ADSS2, AGAP2, AHCYL1, AKIRIN1, ALG10B, ALKBH3, ALKBH4, ALKBH5, AMBP, ANKS6, ANP32E, APC, ARHGAP9, ARHGEF5, ARL6IP6, ARMC10,
ARMC6, ARPC2, ARPC5, ARRDC2, ASB6, ASF1A, ASF1B, ASNS, ATN1, ATP1B3, ATP23, ATP5MC1, ATP5MG, ATPAF1, ATXN2, ATXN7L3B, AVEN, AZIN1, BAMBI, BAP1, BARD1, BAZ1B, BBLN, BCDIN3D, BCL2L13,
BCS1L, BDH2, BLTP2, BRAF, BRAP, BRCA1, BRCA2, BRI3BP, BRIP1, BRMS1, C12orf56, C17orf58, C19orf44, C1orf122, C1orf35, C1orf74, C1QBP, C1QTNF4, C22orf23, C2orf68, C2orf69, C3orf38, C5orf15, C8orf33, CACNB3,
CACYBP, CARD10, CARM1, CASC3, CAST, CCDC137, CCDC71L, CCL27, CCNJL, CCNT1, CD276, CDC42SE1, CDK13, CDK6, CDKN2AIP, CENPX, CEP55, CEP97, CERS2, CFAP144, CFAP90, CHAMP1, CHKA, CHTOP, CIT,
CKAP2, CKS2, CLEC18A, CLTB, CNBP, CNIH2, CNOT2, CNOT7, CNOT9, CNPY2, CNPY4, COIL, COMMD6, COMMD8, COMTD1, COX11, COX4I1, COXFA4, COXFA4L2, CPAMD8, CPT2, CREB3, CREG1, CRYGA, CS,
CSH2, CSKMT, CTAGE9, CTDNEP1, CUL2, CYB561, CZIB, DBI, DBNL, DDA1, DDIT3, DDN, DDX1, DDX39A, DENND10, DGCR6L, DHRS1, DIABLO, DIAPH3, DIP2B, DIPK1A, DLD, DLG5, DNAAF2, DNAJA1,
DNAJB1, DNAJB12, DNM1, DPM2, DPY19L2, DRG1, DROSHA, DSCC1, DUSP19, DUSP4, EEF1AKMT3, EFNA3, EGR4, EIF3L, EIF4EBP2, ELAPOR2, ELMOD3, EMC4, EMC8, EMD, EML6, EMX1, EPS15L1, ESCO2, EXOC8,
EXTL2, FAAP20, FADD, FAM177A1, FAM209A, FAM219A, FAM50A, FANCF, FANCM, FBLIM1, FBXO36, FBXO9, FERMT2, FGF5, FKBP1A, FKBP2, FMN1, FOSL1, FOXRED2, GABBR1, GAS1, GATAD2A, GBA1, GCN1, GGNBP2,
GID4, GJA3, GLI4, GLRX3, GLT8D1, GNAQ, GOLGA2, GOLGA6B, GOT2, GPBAR1, GPI, GPIHBP1, GPX8, GSTO1, GTF2A1L, H1-10, H1-2, H2AC21, H2AC25, H2AC7, H2BC18, H2BC26, H3-3B, H3C4, H3C7,
H4C2, H4C3, H4C5, HAP1, HAPLN2, HAPLN4, HAPSTR1, HCFC1R1, HDHD5, HEATR3, HELQ, HENMT1, HERPUD2, HES7, HJV, HMCES, HMGN1, HNRNPA0, HNRNPA2B1, HNRNPD, HNRNPDL, HNRNPR, HNRNPUL2, HOXA1, HOXB9,
HOXC10, HOXD13, HTATIP2, HUS1, IFT22, IGFLR1, IGFN1, IL18BP, IL9R, ILK, IMMT, IMPDH2, INHBE, INTS10, IPPK, IQCF1, IRF2BP2, IRS2, ISYNA1, ITGAV, ITGB5, JAZF1, JUND, KATNB1, KCTD2,
KIAA1143, KIAA1328, KIF14, KIF18B, KIF2C, KIFBP, KLHL11, KLRG2, KMT2D, KMT5B, KPNA2, KREMEN2, KRTCAP2, LAGE3, LAMTOR4, LCE3A, LCMT1, LENG8, LGALS3BP, LIMD2, LIN7C, LIN9, LLPH, LMBR1L, LMNA,
LMTK2, LRRC73, LRRC75B, LRWD1, LUC7L2, LYSMD1, MACROD1, MACROH2A1, MAGEA6, MAIP1, MAPK1, MARCHF4, MARCHF9, MAST1, MATCAP2, MBLAC1, MBTD1, MCCD1, MCEE, MDM2, MDP1, MEAF6, MEIOC, MEMO1, MEN1,
METTL1, METTL17, METTL23, METTL25B, MFSD1, MGAT2, MIB1, MICB, MKRN1, MMP23B, MOGS, MPHOSPH8, MPV17L2, MPZL1, MRPL1, MRPL16, MRPL19, MRPL46, MRPL50, MS4A5, MT1X, MT2A, MTMR4, MTRFR, MUS81,
MXRA7, MYG1, MZT2A, NAF1, NAPRT, NASP, NAT8, NCKAP1, NDUFA13, NDUFA2, NDUFA5, NDUFAF2, NDUFAF3, NDUFB4, NDUFB6, NDUFB8, NDUFS1, NDUFS2, NF2, NFATC2IP, NFRKB, NFU1, NFYA, NIPSNAP1, NISCH,
NME2, NOA1, NPB, NPEPPS, NR2F6, NSUN4, NUTM2A, OAZ1, OBSL1, OGA, OR2T2, OR4C46, OR4D9, OR4K1, OR4N2, OR9G1, ORAI3, OS9, OST4, OVGP1, P3H1, P3H4, PALB2, PANK3, PAQR3,
PAQR4, PAQR6, PARL, PC, PCGF6, PCNT, PCSK9, PCTP, PDCD5, PDCD6, PDCD6IP, PDCL, PDIA4, PDSS1, PEBP1, PECR, PEF1, PEX1, PEX39, PFDN4, PFKFB4, PGBD2, PGBDF, PGPEP1, PHC1,
PHF12, PI4K2A, PIGH, PIGM, PIGS, PIGY, PIK3IP1, PILRB, PLAC9, PLEKHM1, PLXDC1, PNKD, POC1A, POGZ, POLH, POLM, POLQ, POM121, POU1F1, PPA2, PPARGC1B, PPIL3, PPIP5K1, PPM1G, PPME1,
PPP1R1A, PPP1R3E, PPP6R3, PRADC1, PRG4, PRKAG1, PRKRIP1, PROCA1, PROS1, PRPF39, PRRC1, PRUNE1, PSMD9, PSME2, PSMG1, PSPC1, PSTK, PTGES2, PTK2, PTMS, PTTG1, PUM2, PVRIG, PYM1, PYURF,
QRICH1, RAB21, RABAC1, RAC3, RAD23A, RAD54L, RANBP1, RASA4, RASA4B, RASGRP2, RASL10A, RBM10, RBM23, RBM34, RBM38, RBSN, RCC1L, RCHY1, RDM1, REEP1, RELA, REST, RETSAT, REX1BD, RFC1,
RFK, RFWD3, RFXANK, RGP1, RHOT1, RHPN1, RMND5A, RNF138, RNF14, RNF168, RNF181, RNF216, RNF40, ROCK1, ROPN1L, RPE65, RPIA, RPL41, RPP25L, RRAD, RRP36, RSAD1, RSPH6A, RSPH9, RSRC2,
SAP130, SCG5, SCNM1, SCYL1, SDCBP, SDF2L1, SDHAF2, SEBOX, SEC62, SELENOH, SELENOW, SEMA4F, SEPHS2, SERF2, SERINC4, SETDB1, SETX, SFR1, SGPP1, SH3BP5L, SIGMAR1, SINHCAF, SLC22A5, SLC25A1, SLC25A38,
SLC25A42, SLC25A5, SLC30A7, SLC31A1, SLC35B2, SLC35D1, SLC38A2, SLC3A2, SLC67A2, SMARCD2, SMG8, SMIM29, SMIM7, SMPD4, SNAP29, SNRNP48, SNX32, SOCS3, SOWAHC, SOX10, SOX9, SPACDR, SPAG5, SPINT1, SPR,
SPTSSA, SRD5A3, SREK1, SRI, SRRM2, SSBP3, SSBP4, SSR2, STARD7, STRC, STRN, STX10, SUCLG1, SUGP2, SVBP, SYPL2, TADA2A, TAF13, TAF1D, TATDN3, TBC1D10C, TCFL5, TECR, TEKT4, TEPSIN,
TFAP2C, THAP5, THAP6, THOC6, TIPRL, TLCD1, TLN1, TM2D2, TMED1, TMED7, TMEM130, TMEM169, TMEM230, TMEM243, TMEM53, TMEM97, TMSB10, TMX1, TMX2, TNFRSF12A, TOM1L1, TOX4, TPGS2, TPH2, TRAF4,
TRAF6, TRAPPC13, TRAPPC14, TRIM61, TRIP12, TRMT61B, TRNP1, TROAP, TSFM, TSPAN31, TTC39C, TTC9C, TWF1, TXK, TXNRD1, TYW2, TYW3, TYW5, UBA5, UBA6, UBAP2L, UBB, UBE2O, UBE2S, UBE2Z,
UBFD1, UBIAD1, UBR2, UBR5, UBXN4, UMPS, UNC119, UNC50, UQCC3, URGCP, USE1, VCL, VCPKMT, VDAC3, VILL, VTI1B, VWCE, WAPL, WBP1L, WDR54, WDR62, WDR76, WDR88, WHAMM, WRAP53,
XTBD1, XXYLT1, XYLT2, YJEFN3, YME1L1, YPEL1, YWHAB, YWHAG, ZBED8, ZFAND5, ZFR, ZNF185, ZNF24, ZNF333, ZNF394, ZNF425, ZNF587, ZNF593, ZNF638, ZNF687, ZNF789, ZRANB2
